# hemoglobin binding

Organism: Macaca mulatta
Source: Gene Ontology annotations
Aspect: molecular function
Evidence codes: IEA electronic annotation

Binding to hemoglobin, an oxygen carrying, conjugated protein containing four heme groups and globin.

Genes annotated directly: enables, IEA (4):
SLC4A1 AHSP HP LOC709274

Further genes annotated to more specific terms (3):
HBB, HBE1, HBG2

Identifier: GO:0030492
Synonyms: haemoglobin binding
Parent terms: is a protein binding
Child terms with annotated genes: hemoglobin alpha binding (3)
